microRNA set: STX10
Species: Homo sapiens
Database: miEAA, NPInter mature

microRNAs (2):
- hsa-miR-1271-5p
- hsa-miR-96-3p
